positive regulation of respiratory gaseous exchange (GO:1903942)
Homo sapiens, miEAA, GO Annotations indirect mature

microRNAs (1):
hsa-miR-17-3p
